renal system process (GO:0003014)
Homo sapiens, miEAA, GO Annotations indirect mature

microRNAs (37):
hsa-miR-1207-5p, hsa-miR-1224-3p, hsa-miR-1229-3p, hsa-miR-1247-3p, hsa-miR-1260a, hsa-miR-1260b, hsa-miR-1827, hsa-miR-188-3p, hsa-miR-1909-3p, hsa-miR-192-5p, hsa-miR-21-5p, hsa-miR-215-5p, hsa-miR-219b-3p, hsa-miR-26b-5p, hsa-miR-302f, hsa-miR-3156-3p, hsa-miR-3180-5p, hsa-miR-3612, hsa-miR-3667-3p, hsa-miR-3978, hsa-miR-4535, hsa-miR-4649-3p, hsa-miR-4722-5p, hsa-miR-4763-3p, hsa-miR-4776-5p,
hsa-miR-520a-5p, hsa-miR-525-5p, hsa-miR-584-3p, hsa-miR-642a-5p, hsa-miR-650, hsa-miR-6722-3p, hsa-miR-6734-3p, hsa-miR-6783-5p, hsa-miR-6808-5p, hsa-miR-6893-5p, hsa-miR-711, hsa-miR-940
